# intermediate filament

Organism: Macaca mulatta
Source: Gene Ontology annotations
Aspect: cellular component
Evidence codes: IBA biological aspect of ancestor; IEA electronic annotation

A cytoskeletal structure that forms a distinct elongated structure, characteristically 10 nm in diameter, that occurs in the cytoplasm of eukaryotic cells. Intermediate filaments form a fibrous system, composed of chemically heterogeneous subunits and involved in mechanically integrating the various components of the cytoplasmic space. Intermediate filaments may be divided into five chemically distinct classes: Type I, acidic keratins; Type II, basic keratins; Type III, including desmin, vimentin and others; Type IV, neurofilaments and related filaments; and Type V, lamins.

Genes annotated directly (7):
- DSP (desmoplakin): colocalizes with, IBA; IEA
- GFAP (glial fibrillary acidic protein): located in, IEA | is active in, IBA
- DES (desmin): located in, IEA | is active in, IBA | colocalizes with, IEA
- SYNM (synemin): located in, IEA | is active in, IBA
- KRT75 (keratin 75): part of, IEA
- NEFL (neurofilament light chain): located in, IEA | is active in, IBA
- BBLN (bublin coiled coil protein): colocalizes with, IBA; IEA

Genes annotated directly: is active in, IBA | located in, IEA (6):
BFSP1, BFSP2, INA, NEFM, NES, VIM

Genes annotated directly: located in, IEA (10):
EIF6 GJA1 JUP KRT16 LOC718942 MNS1 PRPH SLC1A4 SYNC TLK2

Genes annotated directly: colocalizes with, IBA (5):
MACF1 PLEC EVPL PPL DST

Further genes annotated to more specific terms (79):
A0A5F7ZC49, A0A5F7ZHW8, A0A5F8AMX2, CLDN11, CSNK1A1, F7GPG9, F7GUQ6, FBF1, GPER1, KRT1, KRT10, KRT12, KRT13, KRT18, KRT19, KRT2, KRT20, KRT23, KRT24, KRT25, KRT26, KRT27, KRT28, KRT3, KRT32,
KRT33A, KRT35, KRT36, KRT37, KRT39, KRT4, KRT40, KRT5, KRT7, KRT71, KRT72, KRT73, KRT74, KRT76, KRT78, KRT79, KRT8, KRT80, KRT82, KRT84, KRT85, KRT86, KRT9, KRTAP29-1, KRTAP4-1,
LDLRAP1, LMNA, LMNB1, LMNTD2, LOC100424162, LOC106992334, LOC106992352, LOC106994039, LOC106995808, LOC697511, LOC697700, LOC702672, LOC703076, LOC703194, LOC703872, LOC704989, LOC705939, LOC706063, LOC706173, LOC706390, LOC711182, LOC711261, LOC718983, LOC722102, NARF,
NEFH, SACK1H, TCHP, UPP2

Identifier: GO:0005882
Parent terms: is a polymeric cytoskeletal fiber; part of intermediate filament cytoskeleton
Child terms with annotated genes: lamin filament (5); neurofilament (5); keratin filament (74); type III intermediate filament (2)
